# brain small vessel disease

Organism: Xenopus tropicalis
Source: Alliance of Genome Resources disease annotations
Evidence codes: IEA electronic annotation

A brain disease characterized by abnormalities in the small blood vessels in the brain.

Associated genes (7):
- fga (fibrinogen alpha chain): implicated via orthology, IEA based on FGA (Hsa)
- fgg (fibrinogen gamma chain): implicated via orthology, IEA based on FGG (Hsa)
- LOC100497748 (thrombomodulin): marker via orthology, IEA based on THBD (Hsa)
- nr1d1 (nuclear receptor subfamily 1 group D member 1): implicated via orthology, IEA based on NR1D1 (Hsa)
- sell (selectin L): marker via orthology, IEA based on SELP (Hsa)
- selp (selectin P): marker via orthology, IEA based on SELP (Hsa)
- thbd (thrombomodulin): marker via orthology, IEA based on THBD (Hsa)

Further genes annotated to more specific terms (15):
ace agt col4a1 col4a2 colgalt1 cst8 ctsa gla itm2b LOC100498318 mrm2 naga nit1 vdr XB990108

Identifier: DOID:0112313
Synonyms: brain small vessel diseases; BSVD; cerebral microangiopathies; cerebral microangiopathy; cerebral small vessel disease; cerebral small vessel diseases
Parent terms: is a cerebrovascular disease
Child terms with annotated genes: autosomal recessive brain small vessel disease 2B (1); brain small vessel disease 4 (1); brain small vessel disease 6 with leukoencephalopathy (1); CST3-related cerebral amyloid angiopathy (4); brain small vessel disease 1 (1); autosomal dominant brain small vessel disease 2A (1); brain small vessel disease 3 (1); Fabry disease (5); MELAS syndrome (1)
